Organism: Homo sapiens
Source: miEAA, NPInter mature

microRNAs (52):
- hsa-miR-1283
- hsa-miR-129-2-3p
- hsa-miR-1306-3p
- hsa-miR-130a-3p
- hsa-miR-130b-3p
- hsa-miR-136-3p
- hsa-miR-186-3p
- hsa-miR-194-5p
- hsa-miR-196a-3p
- hsa-miR-196b-3p
- hsa-miR-205-3p
- hsa-miR-216b-5p
- hsa-miR-23a-3p
- hsa-miR-23b-3p
- hsa-miR-23c
- hsa-miR-29a-3p
- hsa-miR-29b-2-5p
- hsa-miR-29c-3p
- hsa-miR-3132
- hsa-miR-3142
- hsa-miR-3148
- hsa-miR-3161
- hsa-miR-3176
- hsa-miR-32-3p
- hsa-miR-337-3p
- hsa-miR-338-3p
- hsa-miR-363-3p
- hsa-miR-369-3p
- hsa-miR-371a-3p
- hsa-miR-374b-3p
- hsa-miR-376a-3p
- hsa-miR-376b-3p
- hsa-miR-376c-3p
- hsa-miR-379-3p
- hsa-miR-410-3p
- hsa-miR-4270
- hsa-miR-4271
- hsa-miR-4282
- hsa-miR-485-3p
- hsa-miR-499a-3p
- hsa-miR-500a-3p
- hsa-miR-513a-3p
- hsa-miR-548c-3p
- hsa-miR-548p
- hsa-miR-552-3p
- hsa-miR-579-3p
- hsa-miR-587
- hsa-miR-590-3p
- hsa-miR-597-5p
- hsa-miR-664a-3p
- hsa-miR-7-2-3p
- hsa-miR-98-5p

microRNA set: TMEM38B
